Organism: Rattus norvegicus
Source: Rat Genome Database, Mammalian Phenotype annotations

Genes whose perturbation gives this phenotype (1):
- Csf1 (colony stimulating factor 1): PMID:12379742

Further genes annotated to more specific terms (1):
- Cyp27b1 (cytochrome P450, family 27, subfamily b, polypeptide 1)

Phenotype: increased bone mineral density
increase in the quatitative measurment value of mineral content of bone; BMD is used as an indicator of bone strength used as a measure of structural strength and screen for osteoporosis; bone mineral density is the ratio of bone mineral content to bone size
Identifier: MP:0000062
Synonyms: elevated BMD; elevated bone mineral density; increased BMD; increased bone density
Parent terms: is a abnormal bone mineral density
Child terms with annotated genes: increased bone mineral density of femur (1)
